Gene list: KCNH4 IDG ionchannel ARCHS4 coexpression
Species: Homo sapiens
Database: Enrichr library ARCHS4 IDG Coexp
Set type: genes whose expression correlates most with the named gene across public RNA-seq samples
Resource: http://amp.pharm.mssm.edu/archs4

Genes (299):
RASD2, FAN1, DIRAS1, NAPB, NDRG4, CPNE5, VSTM2L, HERC2P2, SYN2, MADD, KLC1, JAKMIP1, RAPGEF4, NGEF, GNB1, CLSTN3, HPCA, FRMPD4, ATP6V0A1, ANO3, KCTD16, KLHL32, MYO5A, PDE1B, P2RX3,
DDN, ATP1A3, ANKRD24, AP000349.2, CAMK4, TMEM179, DLG4, CDKL5, FAM90A11, RGS8, KCNV1, KCNT1, NCS1, AP1M1, KCNQ2, GABRA4, PRKAR2B, POM121, SEPTIN5, KCNA2, HNRNPA0, RAB39B, RPSAP24, SLC24A2, SYNGAP1,
SULT4A1, CHN1, ABR, RP11-113K21.1, CCR4, RYR3, INHCAP, C16orf96, PCDHGC5, GRIN1, DUX4L17, RP11-432M8.5, AC073410.1, SLITRK3, KCNIP3, SYNDIG1L, ATXN3, SPTAN1, RPH3A, PRRT2, MTATP8P2, AP000349.1, KRT18P22, FABP5P10, ATP8A1,
RASGEF1A, KCNAB2, KLHDC8A, CABP1, NPIPB7, AC026150.6, NFKB2, SP7, GIT1, EIF4EP5, C1orf159, UNC5A, MATR3, PDE2A, KCNJ9, GAB4, NCR3LG1, SLC1A2, SYNPR, CA15P1, AC093166.3, ZNF157, RP11-12A20.6, AK5, ATXN2L,
DRP2, OACYLP, TMEFF2, PTPN5, LGI4, RP11-1109M24.13, ENO2, RAB3A, PLCB1, ANKRD34A, MAPK4, CCNHP1, PI4KA, VARS1, NOC2LP2, ATP2B2, RP11-638L3.4, PCSK7, CACNG3, CLEC2A, YWHAG, BSN, RMC1, RP11-690I21.1, RTN3,
FAAP20, LL0XNC01-16G2.1, OSBPL2, RP1-37E16.12, CCDC116, PRRC2A, WNT10B, ACSM5P1, NCDN, FAM163B, RP11-98J23.1, DAGLA, PRKAR1B, HPCAL4, PTX4, RP11-288C17.1, LRRIQ4, IL11RA, HIRA, GNG3, KRABD3, SCN2B, SLC16A11, STAT5A, SPATA31A6,
ADGRB2, SLC25A23, OLFM1, RHOBTB2, DGKB, FBXO28, PPP4R4, RBFOX1, SERTAD2, GAS7, RND1, SYMPK, PRPF19, SPTBN4, DNAJC6, MAP1A, DLGAP3, AC009299.4, MCM3, CALM3, PHF19, PHF24, C4orf50, SYP, ALOXE3,
RP11-429P3.2, AK2, KCNH3, RP11-428L21.2, SNN, KRTAP5-9, CES5AP1, ALG1L13P, DCTN1, KCNH2, PPIP5K1, SLC17A7, AGAP3, MROH8, SCN3B, RIMS4, TUBB3, TPPP, JPH4, CIMAP1A, ICAM5, SLC6A17, GXYLT1P3, KCNH1, DOT1L,
TMOD2, CAMKK2, MYO9B, KCNC3, WT1, ADCY3, ST8SIA3, GABRG1, KCNA1, IDS, GPR88, CYRIB, SLC12A5, CAMTA2, ADGRL3, PCBP4, RIMS3, KIF1A, PACSIN1, CAMK2A, SUMO2P14, MAPRE3, DNM1, NPTXR, RALGDS,
DUX4L34, RAPGEF1, CHRM1, MGAT5B, RP11-111K18.1, PRKCB, FSCN2, SREBF2, UNC13A, ARNT2, CTD-2135J3.4, KCNQ5, ADAM11, AGAP2, ITPKA, PPP6R1, SLC25A22, SNPH, PLK5, NMNAT2, LRRC7, NOC2L, ZAN, PPP3R1, GRM5,
SYT11, DRD1, RAP1GAP, ATP2B3, PPP2R2C, MOAP1, REXO1, KIF5A, WDR17, LRTM2, MAPK1, SMIM43, TCP10L3, SHANK1, TAB1, CIT, PPFIA3, CACNA1E, DLX1, ST13P20, PPP1R9B, NRGN, SEPTIN14P12, SRCAP, STX1A,
TMEM183A, CHERP, RAB6B, RAD18, PDE10A, KCNJ4, RP11-15B17.2, GTF2H4, PHYHIP, DGKZ, SGTB, RP11-797J4.1, PPP1R16B, FBXO41, RPL23AP41, POU2AF3, AC024937.6, SCN8A, CARMIL2, AC079753.4, SMIM45, PSD, GNG7, GABBR1
